GO term: positive regulation of RNA export from nucleus
Species: Canis lupus familiaris
Database: Gene Ontology annotations
Description: Any process that activates or increases the frequency, rate or extent of directed movement of RNA from the nucleus into the cytoplasm.
Identifier: GO:0046833
Synonyms: positive regulation of RNA export from cell nucleus; positive regulation of RNA export out of nucleus; positive regulation of RNA transport from nucleus to cytoplasm; positive regulation of RNA-nucleus export; up regulation of RNA export from nucleus; up-regulation of RNA export from nucleus
Parent terms: is a positive regulation of nucleobase-containing compound transport; is a positive regulation of nucleocytoplasmic transport; is a regulation of RNA export from nucleus
Regulates: positively regulates RNA export from nucleus
Aspect: biological process
Evidence codes: IEA electronic annotation

Genes annotated directly (3):
- DHX9 (DExH-box helicase 9): involved in, IEA
- KHDRBS1 (KH RNA binding domain containing, signal transduction associated 1): involved in, IEA
- NRDE2 (NRDE-2, necessary for RNA interference, domain containing): involved in, IEA
